abnormal base-excision repair
Mus musculus (genes given as human orthologs), Harmonizome dataset MPO Gene-Phenotype Associations

any anomaly in the process whereby an altered base is removed by a DNA glycosylase enzyme, followed by excision of the resulting sugar phosphate; the small gap left in the DNA helix is filled in by the sequential action of DNA polymerase and DNA ligase (Mammalian Phenotype Ontology, MP_0009796)

Link: http://www.informatics.jax.org/searches/Phat.cgi?id=MP:0009796
Set type: phenotype
Association: gene-phenotype associations from phenotyping studies of knockout mice
Measurement: association by various assays depending on phenotype

Genes (7):
GADD45A, POLL, XPA, POLB, ATMIN, SMUG1, UNG
